factor XI deficiency
Homo sapiens, GenCC gene-disease validity submissions

Identifier: MONDO:0020587

Genes (1):
- F11 (coagulation factor XI): definitive (semidominant, Natera)
